PMC3163259__F1
Homo sapiens, Harmonizome dataset PFOCR Pathway Figure Associations 2023

Wnt/Beta-catenin signalling in the absence and presence of Wnt stimulus (Pathway Figure Optical Character Recognition, )

Study: PMC3163259
Link: https://pfocr.wikipathways.org/figures/PMC3163259__F1.html
Set type: pathway

Genes (7):
- DKK3 (dickkopf Wnt signaling pathway inhibitor 3)
- PRICKLE1 (prickle planar cell polarity protein 1)
- DKK4 (dickkopf Wnt signaling pathway inhibitor 4)
- DKK1 (dickkopf Wnt signaling pathway inhibitor 1)
- NLK (nemo like kinase)
- GSK3B (glycogen synthase kinase 3 beta)
- DKK2 (dickkopf Wnt signaling pathway inhibitor 2)
